Amphimedon queenslandica: curated Gene Ontology annotations
Source: UniProt-GOA
Evidence codes: IDA direct assay

1-phosphatidylinositol-5-phosphate 4-kinase activity (molecular function, GO:0016309)
- 100631729 (1-phosphatidylinositol-5-phosphate 4-kinase): enables, IDA PMID:40620134
